Gene set: BIN3
Species: Homo sapiens
Database: Enrichr library BioPlex 2017
Set type: proteins that physically interact with the named protein or belong to its complex
Resource: http://bioplex.hms.harvard.edu/

Genes (14):
AZU1, COG1, COG7, FBXO8, GTF3C3, GTF3C6, NME2P1, PCM1, PEX11B, PICK1, PYGB, SEC63, SNX1, SNX5
